# ecdysone binding

Organism: Drosophila melanogaster
Source: Gene Ontology annotations
Aspect: molecular function
Evidence codes: IDA direct assay; IEA electronic annotation

Binding to 20-hydroxyecdysone (ecdysone). Ecdysone is an ecdysteroid produced by the prothoracic glands of immature insects and the ovaries of adult females, which stimulates growth and molting.

Genes annotated directly (4):
- DopEcR (Dopamine/Ecdysteroid receptor): enables, IDA PMID:15987944
- EcR (Ecdysone receptor): enables, IDA PMID:1913820; IDA PMID:8247157; IEA
- MSBP (membrane steroid binding protein): enables, IDA PMID:19162019
- usp (ultraspiracle): contributes to, IDA PMID:8247157

Identifier: GO:0035100
Parent terms: is a sterol binding; is a hormone binding; is a alcohol binding
